# spliceosomal complex (GO:0005681)

Organism: Caenorhabditis elegans
Source: WormEnrichr library GO Cellular Component AutoRIF
Set type: genes linked to the term through PubMed papers that mention both

Genes (22):
- rnp-3 (RRM domain-containing protein)
- eri-1 (3'-5' exonuclease eri-1)
- zfp-2 (Zinc finger protein zfp-2)
- mog-4 (putative pre-mRNA-splicing factor ATP-dependent RNA helicase mog-4)
- prp-8 (Pre-mRNA-splicing factor 8 homolog)
- cyn-4 (Peptidyl-prolyl cis-trans isomerase 4)
- wdr-48 (WD repeat-containing protein 48 homolog)
- snrp-27 (U4/U6.U5 small nuclear ribonucleoprotein 27 kDa protein)
- rnp-2 (RRM domain-containing protein)
- gld-1 (Female germline-specific tumor suppressor gld-1)
- smu-2 (Smu-2 suppressor of mec-8 and unc-52 protein)
- qua-1 (Protein qua-1)
- rrf-3 (RNA-directed RNA polymerase)
- mec-8 (RRM domain-containing protein)
- sfa-1 (Branchpoint-bridging protein)
- rsr-2 (SRRM2 protein homolog rsr-2)
- cyn-2 (Peptidyl-prolyl cis-trans isomerase 2)
- smu-1 (Smu-1 suppressor of mec-8 and unc-52 protein)
- lin-35 (Retinoblastoma-like protein homolog lin-35)
- unc-52 (Basement membrane proteoglycan;Basement membrane-specific heparan sulfate proteoglycan core protein;Ig-like domain-containing protein)
- cacn-1 (Splicing factor Cactin)
- unc-73 (CRAL-TRIO domain-containing protein;DH domain-containing protein;Rho guanine nucleotide exchange factor 26;Triple functional domain protein)
